Organism: Homo sapiens
Source: MSigDB 2026.2.Hs, GO biological process

Members (129):
- AAK1 (AP2 associated kinase 1)
- TM2D2 (TM2 domain containing 2)
- NOTCH2 (notch receptor 2)
- MIR212 (microRNA 212)
- RFNG (RFNG O-fucosylpeptide 3-beta-N-acetylglucosaminyltransferase)
- MMP14 (matrix metallopeptidase 14)
- MIR1224 (microRNA 1224)
- ZBTB7A (zinc finger and BTB domain containing 7A)
- MAML1 (mastermind like transcriptional coactivator 1)
- NOTCH2NLC (notch 2 N-terminal like C)
- CCNC (cyclin C)
- TSPAN15 (tetraspanin 15)
- NOTCH3 (notch receptor 3)
- FBXW7 (F-box and WD repeat domain containing 7)
- RITA1 (RBPJ interacting and tubulin associated 1)
- DLL3 (delta like canonical Notch ligand 3)
- HEY2 (hes related family bHLH transcription factor with YRPW motif 2)
- LFNG (LFNG O-fucosylpeptide 3-beta-N-acetylglucosaminyltransferase)
- HOXD3 (homeobox D3)
- ZMIZ1 (zinc finger MIZ-type containing 1)
- POGLUT1 (protein O-glucosyltransferase 1)
- MAGEA1 (MAGE family member A1)
- HEY1 (hes related family bHLH transcription factor with YRPW motif 1)
- CD46 (CD46 molecule)
- HES5 (hes family bHLH transcription factor 5)
- MIB1 (MIB E3 ubiquitin protein ligase 1)
- YJEFN3 (YjeF N-terminal domain containing 3)
- SRC (SRC proto-oncogene, non-receptor tyrosine kinase)
- NOTCH1 (notch receptor 1)
- SIX1 (SIX homeobox 1)
- DTX3L (deltex E3 ubiquitin ligase 3L)
- MAML2 (mastermind like transcriptional coactivator 2)
- CBFA2T2 (CBFA2/RUNX1 partner transcriptional co-repressor 2)
- WWP2 (WW domain containing E3 ubiquitin protein ligase 2)
- NOS3 (nitric oxide synthase 3)
- TM2D1 (TM2 domain containing 1)
- ENHO (energy homeostasis associated)
- APH1A (aph-1A gamma-secretase subunit)
- NRARP (NOTCH regulated ankyrin repeat protein)
- MAML3 (mastermind like transcriptional coactivator 3)
- CDK3 (cyclin dependent kinase 3)
- POFUT1 (protein O-fucosyltransferase 1)
- METTL3 (methyltransferase 3, N6-adenosine-methyltransferase complex catalytic subunit)
- IL6ST (interleukin 6 cytokine family signal transducer)
- AKT1 (AKT serine/threonine kinase 1)
- GDF2 (growth differentiation factor 2)
- RBPJ (recombination signal binding protein for immunoglobulin kappa J region)
- ARRB1 (arrestin beta 1)
- EGFL7 (EGF like domain multiple 7)
- DTX4 (deltex E3 ubiquitin ligase 4)
- ARRDC1 (arrestin domain containing 1)
- HEYL (hes related family bHLH transcription factor with YRPW motif like)
- PRAG1 (PEAK1 related, kinase-activating pseudokinase 1)
- DTX2 (deltex E3 ubiquitin ligase 2)
- EPN2 (epsin 2)
- SNAI2 (snail family transcriptional repressor 2)
- SYNJ2BP (synaptojanin 2 binding protein)
- RMP64 (ribonuclease MRP subunit p64)
- GMDS (GDP-mannose 4,6-dehydratase)
- KCTD1 (potassium channel tetramerization domain containing 1)
- STAT3 (signal transducer and activator of transcription 3)
- JAG2 (jagged canonical Notch ligand 2)
- DLL4 (delta like canonical Notch ligand 4)
- GDPD5 (glycerophosphodiester phosphodiesterase domain containing 5)
- RHBDF2 (rhomboid 5 homolog 2)
- TCIM (transcriptional and immune response regulator)
- YTHDF2 (YTH N6-methyladenosine RNA binding protein F2)
- DLL1 (delta like canonical Notch ligand 1)
- PSEN1 (presenilin 1)
- MIR126 (microRNA 126)
- HIF1AN (hypoxia inducible factor 1 subunit alpha inhibitor)
- BLOC1S2 (biogenesis of lysosomal organelles complex 1 subunit 2)
- ROBO1 (roundabout guidance receptor 1)
- TGFB2 (transforming growth factor beta 2)
- MRPL4 (mitochondrial ribosomal protein L4)
- DLK1 (delta like non-canonical Notch ligand 1)
- TSPAN5 (tetraspanin 5)
- ADAM17 (ADAM metallopeptidase domain 17)
- HES1 (hes family bHLH transcription factor 1)
- GATA5 (GATA binding protein 5)
- BMP2K (BMP2 inducible kinase)
- NLE1 (notchless homolog 1)
- SNAI1 (snail family transcriptional repressor 1)
- NOD2 (nucleotide binding oligomerization domain containing 2)
- ROBO2 (roundabout guidance receptor 2)
- NOTCH2NLA (notch 2 N-terminal like A)
- CCN3 (cellular communication network factor 3)
- APH1B (aph-1B gamma-secretase subunit)
- OVOL2 (ovo like zinc finger 2)
- TSPAN14 (tetraspanin 14)
- SUSD5 (sushi domain containing 5)
- PSEN2 (presenilin 2)
- PDCD10 (programmed cell death 10)
- CHAC1 (ChaC glutathione specific gamma-glutamylcyclotransferase 1)
- BMP2 (bone morphogenetic protein 2)
- LLGL2 (LLGL scribble cell polarity complex component 2)
- TP63 (tumor protein p63)
- CFAP58 (cilia and flagella associated protein 58)
- ITGB1BP1 (integrin subunit beta 1 binding protein 1)
- ASCL1 (achaete-scute family bHLH transcription factor 1)
- GATA2 (GATA binding protein 2)
- SREBF2 (sterol regulatory element binding transcription factor 2)
- TM2D3 (TM2 domain containing 3)
- PRKCI (protein kinase C iota)
- WNT1 (Wnt family member 1)
- IL17A (interleukin 17A)
- MIR141 (microRNA 141)
- YAP1 (Yes1 associated transcriptional regulator)
- JAG1 (jagged canonical Notch ligand 1)
- NOTCH4 (notch receptor 4)
- KIT (KIT proto-oncogene, receptor tyrosine kinase)
- ADAM10 (ADAM metallopeptidase domain 10)
- GALNT11 (polypeptide N-acetylgalactosaminyltransferase 11)
- MECP2 (methyl-CpG binding protein 2)
- DTX1 (deltex E3 ubiquitin ligase 1)
- ZNF423 (zinc finger protein 423)
- MESP1 (mesoderm posterior bHLH transcription factor 1)
- NOTCH2NLB (notch 2 N-terminal like B)
- TSPEAR (thrombospondin type laminin G domain and EAR repeats)
- MIR200C (microRNA 200c)
- ACVRL1 (activin A receptor like type 1)
- MFNG (MFNG O-fucosylpeptide 3-beta-N-acetylglucosaminyltransferase)
- BEND6 (BEN domain containing 6)
- NEURL1 (neuralized E3 ubiquitin protein ligase 1)
- DLK2 (delta like non-canonical Notch ligand 2)
- DTX3 (deltex E3 ubiquitin ligase 3)
- SORBS2 (sorbin and SH3 domain containing 2)
- HELT (helt bHLH transcription factor)
- LLGL1 (LLGL scribble cell polarity complex component 1)

Gene list: GOBP_NOTCH_SIGNALING_PATHWAY
Notch signaling pathway
Exact source: GO:0007219
